microRNA set: neurotrophin TRK receptor signaling pathway (GO:0048011)
Species: Homo sapiens
Database: miEAA, GO Annotations indirect mature

microRNAs (178):
hsa-miR-222-3p, hsa-miR-548w, hsa-miR-651-3p, hsa-let-7a-5p, hsa-miR-376a-3p, hsa-miR-562, hsa-miR-153-3p, hsa-miR-548h-5p, hsa-miR-30d-5p, hsa-miR-6797-3p, hsa-miR-26b-5p, hsa-miR-5011-3p, hsa-miR-34a-5p, hsa-miR-3148, hsa-miR-30b-5p, hsa-miR-181d-5p, hsa-miR-498-5p, hsa-miR-4666b, hsa-miR-4693-3p, hsa-miR-6073, hsa-miR-548ay-5p, hsa-miR-509-3p, hsa-miR-548t-3p, hsa-miR-548ab, hsa-miR-1297,
hsa-miR-9500, hsa-miR-4476, hsa-miR-26a-5p, hsa-miR-24-1-5p, hsa-miR-138-5p, hsa-miR-548bb-5p, hsa-miR-7853-5p, hsa-miR-181c-5p, hsa-miR-2115-3p, hsa-miR-8062, hsa-miR-548au-5p, hsa-miR-30e-5p, hsa-miR-936, hsa-miR-548ap-3p, hsa-miR-6127, hsa-miR-6873-5p, hsa-miR-548i, hsa-miR-3179, hsa-miR-367-3p, hsa-miR-448, hsa-miR-4755-3p, hsa-miR-1185-5p, hsa-miR-6783-5p, hsa-miR-548as-5p, hsa-miR-423-3p,
hsa-miR-1252-5p, hsa-miR-6882-3p, hsa-miR-590-3p, hsa-miR-26a-1-3p, hsa-miR-3686, hsa-miR-362-3p, hsa-miR-559, hsa-miR-4775, hsa-miR-548d-5p, hsa-miR-548ad-5p, hsa-miR-382-5p, hsa-miR-4784, hsa-miR-6124, hsa-miR-548y, hsa-let-7g-5p, hsa-miR-6876-5p, hsa-miR-548ar-5p, hsa-miR-495-3p, hsa-miR-6780b-5p, hsa-miR-1305, hsa-miR-224-5p, hsa-miR-548ap-5p, hsa-miR-4533, hsa-miR-222-5p, hsa-miR-24-3p,
hsa-miR-548c-5p, hsa-miR-4644, hsa-miR-3135b, hsa-miR-125b-5p, hsa-miR-6760-5p, hsa-miR-4662a-3p, hsa-miR-4510, hsa-miR-4465, hsa-miR-22-3p, hsa-miR-193b-3p, hsa-miR-149-3p, hsa-miR-8085, hsa-miR-4267, hsa-miR-4306, hsa-miR-1249-5p, hsa-miR-181b-5p, hsa-miR-548ak, hsa-miR-7-5p, hsa-miR-92b-3p, hsa-miR-600, hsa-miR-3202, hsa-miR-8079, hsa-miR-615-3p, hsa-miR-548am-5p, hsa-miR-335-3p,
hsa-miR-3928-3p, hsa-miR-421, hsa-miR-4725-3p, hsa-miR-3529-3p, hsa-miR-200c-3p, hsa-miR-329-3p, hsa-miR-1207-3p, hsa-miR-3978, hsa-miR-374a-5p, hsa-miR-30c-5p, hsa-miR-185-5p, hsa-miR-105-5p, hsa-miR-139-3p, hsa-miR-200b-3p, hsa-miR-548aq-5p, hsa-miR-199b-3p, hsa-miR-582-5p, hsa-miR-298, hsa-miR-98-5p, hsa-miR-24-2-5p, hsa-miR-655-3p, hsa-miR-6883-5p, hsa-miR-6797-5p, hsa-miR-363-3p, hsa-miR-548aa,
hsa-let-7b-3p, hsa-miR-429, hsa-miR-3934-5p, hsa-miR-580-5p, hsa-miR-25-3p, hsa-miR-522-3p, hsa-miR-32-5p, hsa-miR-8084, hsa-miR-4262, hsa-miR-1245a, hsa-miR-6129, hsa-miR-6731-5p, hsa-miR-548ae-5p, hsa-miR-155-5p, hsa-miR-375-3p, hsa-miR-374c-5p, hsa-miR-30a-5p, hsa-miR-199a-3p, hsa-miR-218-5p, hsa-miR-5192, hsa-miR-221-3p, hsa-miR-888-5p, hsa-miR-4271, hsa-miR-181a-5p, hsa-miR-101-3p,
hsa-miR-6133, hsa-miR-885-5p, hsa-miR-3150b-3p, hsa-miR-3915, hsa-miR-224-3p, hsa-miR-548o-5p, hsa-miR-4694-3p, hsa-miR-5006-5p, hsa-miR-548j-5p, hsa-miR-6130, hsa-miR-548a-5p, hsa-miR-92a-3p, hsa-miR-548n, hsa-miR-5586-5p, hsa-miR-4728-5p, hsa-miR-6076, hsa-miR-548b-5p, hsa-miR-5688, hsa-let-7c-5p, hsa-miR-3680-3p, hsa-miR-5197-3p, hsa-miR-6785-5p, hsa-miR-5586-3p, hsa-miR-196a-5p, hsa-miR-3129-5p,
hsa-miR-124-3p, hsa-miR-383-5p, hsa-miR-128-3p
